# epidermolytic hyperkeratosis 2B

Organism: Rattus norvegicus
Source: Alliance of Genome Resources disease annotations
Evidence codes: IEA electronic annotation

An epidermolytic hyperkeratosis that is characterized by generalized erythema, erosions, scaling, and easily breaking blisters that become less frequent later in life, while hyperkeratosis increases that has material basis in homozygous mutation in the KRT10 gene on chromosome 17q21.

Associated genes (1):
- Krt10 (keratin 10): implicated via orthology, IEA based on KRT10 (Hsa)

Identifier: DOID:0061208
Synonyms: EHK2B; epidermolytic hyperkeratosis 2B, autosomal recessive
Parent terms: is a autosomal recessive disease; is a epidermolytic hyperkeratosis 2
